# LRCH1

Organism: Homo sapiens
Source: miEAA, NPInter mature

microRNAs (50):
- hsa-miR-3169
- hsa-miR-181a-2-3p
- hsa-miR-520c-3p
- hsa-miR-744-3p
- hsa-miR-302d-3p
- hsa-miR-485-3p
- hsa-miR-448
- hsa-miR-2052
- hsa-miR-32-3p
- hsa-miR-3202
- hsa-miR-520h
- hsa-miR-137-3p
- hsa-miR-548c-3p
- hsa-miR-495-3p
- hsa-miR-429
- hsa-miR-323a-3p
- hsa-miR-507
- hsa-miR-889-3p
- hsa-miR-217-5p
- hsa-miR-520a-3p
- hsa-miR-1207-3p
- hsa-miR-367-3p
- hsa-miR-4325
- hsa-miR-590-3p
- hsa-miR-200b-3p
- hsa-miR-4282
- hsa-miR-1288-3p
- hsa-miR-520d-3p
- hsa-miR-586
- hsa-miR-4323
- hsa-miR-3145-3p
- hsa-miR-520b-3p
- hsa-miR-373-3p
- hsa-miR-369-3p
- hsa-miR-363-3p
- hsa-miR-25-3p
- hsa-miR-20a-3p
- hsa-miR-200c-3p
- hsa-miR-92a-1-5p
- hsa-miR-3074-3p
- hsa-miR-144-3p
- hsa-miR-92b-3p
- hsa-miR-616-3p
- hsa-miR-186-3p
- hsa-miR-524-3p
- hsa-miR-302b-3p
- hsa-miR-3187-3p
- hsa-miR-3133
- hsa-miR-520g-3p
- hsa-miR-557
